Relations of Homo sapiens PCDHGA11 in MSigDB transcription factor motif sets, through Pathway Commons

PCDHGA11 has its expression controlled by LEF1.